intracellular protein transmembrane transport (GO:0065002)
Caenorhabditis elegans, WormEnrichr library Coexpression Predicted GO Biological Process 2018

Set type: genes predicted for the term from their co-expression with genes already linked to it

Genes (200):
aatf-1 ain-1 apb-1 apd-3 apg-1 aps-2 arf-1 arv-1 arx-3 arx-5 arx-6 arx-7 ash-2 atg-5 bir-1 bli-5 blos-4 C18A3.3 C43E11.9 C47G2.3 C56E6.2 cap-1 casc-3 cdc-73 cebp-2
ced-10 ceh-13 ceh-16 ceh-20 ceh-38 cfim-1 cht-4 cki-1 cks-1 cni-1 copz-1 coq-4 cox-4 cox-5A cox-5B cox-7C cpsf-4 csc-1 cst-1 cup-2 cwn-2 cyd-1 cyn-5 ddp-1 dhcr-7
dhhc-1 dnj-9 dpy-30 dsh-1 elof-1 emc-6 emg-1 ergi-1 ergi-3 exc-4 F22B5.10 F25G6.8 F26D11.1 F45H10.2 F49C12.11 F52B11.2 F53E10.6 F54E7.9 fkb-1 fkb-2 flh-2 flwr-1 fnta-1 fox-1 garr-1
gna-1 goa-1 H06I04.3 hadb-1 his-72 hlh-14 hmg-1.1 hpl-1 hrpa-1 hsb-1 ife-2 immp-1 ina-1 ins-2 kal-1 knl-3 let-19 let-381 let-60 let-607 lig-4 lin-26 lin-40 lnp-1 lpd-2
lsm-1 lsm-3 lsm-4 lsm-6 madf-2 mag-1 mdt-10 mdt-18 mdt-19 memb-1 mif-3 mig-2 mlc-5 mog-3 mrpl-55 mrps-16 mxl-1 nfyb-1 nxt-1 pbrm-1 phip-1 pph-6 pptr-1 pro-1 prp-40
rabr-1 rer-1 rfk-1 rnf-121 rnp-1 rnp-2 rnp-3 rnp-7 rnst-2 rpb-7 rsp-2 rsp-3 rsp-4 rsp-6 sam-4 sao-1 scm-1 sec-11 sec-12 sec-61.B sec-61.G sek-3 sel-12 serp-1.2 sex-1
sftb-6 sld-5 smu-2 snpn-1 snr-1 snr-3 snr-4 snr-5 snr-6 snr-7 snrp-3 snu-13 sox-2 spcs-1 spcs-2 sucl-1 syx-3 T07A9.12 T23G11.7 taf-10 taf-13 tin-9.1 tmed-4 tomm-7 top-1
trpp-1 trpp-5 tsp-21 ubc-13 ubc-16 ubc-18 ubl-5 unc-130 unc-50 unc-61 unc-62 vab-23 vhl-1 W04C9.2 W09G3.8 Y22D7AL.10 Y41E3.8 Y48A6B.3 Y54E10A.10 Y54G11A.9 Y57A10A.29 Y57E12AL.6 Y57G11C.33 Y74C10AL.2 ZK795.3
